positive regulation of osteoclast differentiation
Sus scrofa, Gene Ontology annotations

Any process that activates or increases the frequency, rate or extent of osteoclast differentiation.

Identifier: GO:0045672
Synonyms: up regulation of osteoclast differentiation; up-regulation of osteoclast differentiation; upregulation of osteoclast differentiation
Parent terms: is a positive regulation of myeloid leukocyte differentiation; is a regulation of osteoclast differentiation
Regulates: positively regulates osteoclast differentiation
Child terms with annotated genes: positive regulation of osteoclast development (1)
Aspect: biological process
Evidence codes: IBA biological aspect of ancestor; IEA electronic annotation

Genes annotated directly (1):
- TNFSF11 (TNF superfamily member 11): involved in, IBA; IEA

Genes annotated directly: involved in, IEA (14):
POU4F2, TRAF6, CSF1, OCSTAMP, CCR1, TNF, TREM2, PPARGC1B, EEIG1, TNFRSF11A, POU4F1, IL12B, IL23A, IFNG

Further genes annotated to more specific terms (1):
- TYROBP (transmembrane immune signaling adaptor TYROBP)
